positive regulation of attachment of spindle microtubules to kinetochore
Rattus norvegicus, Gene Ontology annotations

Any process that activates or increases the frequency, rate or extent of the attachment of spindle microtubules to the kinetochore.

Identifier: GO:0051987
Synonyms: up regulation of attachment of spindle microtubules to kinetochore; up-regulation of attachment of spindle microtubules to kinetochore; upregulation of attachment of spindle microtubules to kinetochore
Parent terms: is a positive regulation of chromosome segregation; is a regulation of attachment of spindle microtubules to kinetochore
Regulates: positively regulates attachment of spindle microtubules to kinetochore
Child terms with annotated genes: positive regulation of attachment of mitotic spindle microtubules to kinetochore (5)
Aspect: biological process
Evidence codes: IBA biological aspect of ancestor; IEA electronic annotation; ISO sequence orthology; ISS sequence or structural similarity

Genes annotated directly (4):
- Ccnb1 (cyclin B1): involved in, IEA; ISO
- Cenpe (centromere protein E): involved in, ISO
- Rcc2 (regulator of chromosome condensation 2): involved in, IBA; IEA; ISO
- Sirt2 (sirtuin 2): involved in, ISS; ISO

Further genes annotated to more specific terms (5):
- Aurkb (aurora kinase B)
- Becn1 (beclin 1)
- Hnrnpu (heterogeneous nuclear ribonucleoprotein U)
- Kat2b (lysine acetyltransferase 2B)
- Kat5 (lysine acetyltransferase 5)
